Organism: Homo sapiens
Source: Probes & Drugs

Targets (13):
- SLC6A2 (solute carrier family 6 member 2): biochemical pActivity 4.85
- HRH1 (histamine receptor H1): biochemical pActivity 4.55
- CNR1 (cannabinoid receptor 1): cellular pActivity 5.58
- HTR1A (5-hydroxytryptamine receptor 1A): cellular pActivity 5.36
- KCNH2 (potassium voltage-gated channel subfamily H member 2): biochemical pActivity 5.19
- ADRB1 (adrenoceptor beta 1): biochemical pActivity 5.08
- HTR2A (5-hydroxytryptamine receptor 2A): agonist; biochemical pActivity 6.8; cellular pActivity 6.72
- ADRA2A (adrenoceptor alpha 2A): cellular pActivity 5.14
- HTR2C (5-hydroxytryptamine receptor 2C): agonist; biochemical pActivity 8.1; cellular pActivity 8.12; drug target
- ADRA2C (adrenoceptor alpha 2C): biochemical pActivity 5.44
- ADRA2B (adrenoceptor alpha 2B): biochemical pActivity 5.24
- HTR2B (5-hydroxytryptamine receptor 2B): agonist; biochemical pActivity 6.4; cellular pActivity 6.36
- SLC6A4 (solute carrier family 6 member 4): biochemical pActivity 5.18

Compound: lorcaserin
